Organism: Drosophila melanogaster
Source: GTRD 18.06
Method: at least one ChIP-seq meta-cluster of the factor in the promoter, -1000 to +100 bp from the transcription start site

Bound genes (160):
Adck1, Adk2, Alg3, aop, Art3, asRNA:CR44996, asRNA:CR46005, Bacc, BCAS2, bgcn, Boot, CenG1A, CG10413, CG10555, CG11811, CG12194, CG12236, CG13531, CG13896, CG14100, CG14762, CG15747, CG1607, CG17778, CG17896,
CG1792, CG18549, CG1888, CG2924, CG2993, CG3009, CG30122, CG3085, CG3104, CG31789, CG3184, CG33169, CG33170, CG3698, CG4586, CG5098, CG5335, CG5757, CG6785, CG6966, CG7601, CG7841, CG8249, CheA56a, CHMP2B,
Chro, CIA30, Corp, CR15345, dnc, Dp1, Dpit47, eEF1alpha1, eEF1gamma, eIF1, eIF2Bbeta, FBgn0260441, Fib, goe, Gprk2, GstE13, htk, imd, InR, jp, l(1)G0320, lace, Lk6, lncRNA:CR31044, lncRNA:CR31840,
lncRNA:CR44619, lncRNA:CR44895, lncRNA:CR44966, lncRNA:CR45643, Lon, MFS10, mir-4962, mir-4981, Mkk4, Mmp2, Mnat9, mRpS10, mRpS23, msn, Nacalpha, Naxe, Nelf-E, Nepl8, Nup37, nxf4, PAPLA1, pes, ph-p, PIG-F, PNPase,
Ptpmeg2, px, RabGGTa, RasGAP1, Rbfox1, Rbsn-5, rdgB, rdgC, Regnase-1, Rh5, RpL14, RpL17, RpL22, RpL23, RpL24, RpL28, RpL4, RpL8, RpS15Aa, RpS21, RpS27, RpS28b, RpS4, Rtnl1, Sar1,
Setd3, sgll, SLIRP2, snoRNA:229, snoRNA:Me28S-A774a, snoRNA:Me28S-A774b, snoRNA:Me28S-A982a, snoRNA:Me28S-G3255a, snoRNA:Or-aca5, snoRNA:Or-CD11a, snoRNA:Or-CD11b, snoRNA:Or-CD11c, snoRNA:Psi28S-1232, snoRNA:Psi28S-2949, snoRNA:Psi28S-3327a, snoRNA:U49:66Da, snoRNA:U49:66Db, sp3, spoon, Ssl1, tank, Tcs5, Tom, Top1, Trc8,
tRNA:Trp-CCA-2-2, Trp1, tun, tzn, Ugalt, Uhg4, unc-5, wnd, yps, Z600

Factor: p53
